DNA strand elongation involved in DNA replication
Macaca mulatta, Gene Ontology annotations

The process in which an existing DNA strand is extended by activities including the addition of nucleotides to the 3' end of the strand, complementary to an existing template, as part of DNA replication.

Identifier: GO:0006271
Synonyms: DNA replication elongation
Parent terms: is a DNA strand elongation; part of DNA-templated DNA replication
Child terms with annotated genes: leading strand elongation (4); lagging strand elongation (4); DNA strand elongation involved in cell cycle DNA replication (1)
Aspect: biological process
Evidence codes: IBA biological aspect of ancestor; IEA electronic annotation

Genes annotated directly (1):
- RFC3 (replication factor C subunit 3): involved in, IEA

Genes annotated directly: involved in, IBA (5):
MCM3, MCM4, POLD2, POLD3, MCM7

Further genes annotated to more specific terms (8):
- GINS1 (GINS complex subunit 1)
- SLC25A16 (solute carrier family 25 member 16)
- LIG3 (DNA ligase 3)
- POLE (DNA polymerase epsilon, catalytic subunit)
- POLE3 (DNA polymerase epsilon 3, accessory subunit)
- PCNA (proliferating cell nuclear antigen)
- POLA1 (DNA polymerase alpha 1, catalytic subunit)
- LIG1 (DNA ligase 1)
